GO term: mitochondrial promoter sequence-specific DNA binding
Species: Mus musculus
Database: Gene Ontology annotations
Description: Binding to a DNA region that controls the transcription of the mitochondrial DNA.
Identifier: GO:0001018
Parent terms: is a transcription cis-regulatory region binding
Aspect: molecular function
Evidence codes: IBA biological aspect of ancestor; IDA direct assay; IEA electronic annotation; ISO sequence orthology; ISS sequence or structural similarity

Genes annotated directly (3):
- Lonp1 (lon peptidase 1, mitochondrial): enables, IDA PMID:12657466
- Polrmt (polymerase (RNA) mitochondrial (DNA directed)): enables, IBA
- Tfam (transcription factor A, mitochondrial): enables, IDA (part of mitochondrial transcription; occurs in mitochondrion) PMID:2628167; ISS; IEA; ISO

Shown not to apply (1):
- Lonp1 : enables, IDA PMID:12657466
